Set: ventral linear nucleus
Species: Mus musculus (genes given as human orthologs)
Database: Harmonizome dataset Allen Brain Atlas Adult Mouse Brain Tissue Gene Expression Profiles
Set type: tissue
Association: gene-tissue associations by differential expression of gene across tissues
Measurement: gene expression by in situ hybridization

High expression (741):
ARHGAP29, MEX3C, IL9R, ADGRF5, GFRA4, XYLT2, RIPPLY2, LSS, LCN8, ETFDH, OAZ3, TSGA13, GABBR2, DDX28, SLC25A37, INTS4, BOD1L1, IL1B, TBC1D23, CAPN10, BICDL1, FGF16, ABHD12B, KCNJ2, TXNRD1,
PRDM6, LSM11, NCAPG, ACVR2B, VAC14, TFCP2L1, GUCA2A, SLITRK3, ZSCAN5B, TIMM23, SHD, DIO1, REM1, PLCB4, CES5A, POM121L2, TIMM10B, AKAP8, ZNF182, RECQL4, C4orf51, IFT57, FAM110B, PRSS37, VGLL1,
RPGR, SLCO1B3, TH, RNF213, CCDC191, SYTL3, RHOU, FBXO9, TSPAN14, RHOB, HEXIM1, PLA2G1B, SYT9, GDPD5, MAP3K21, ZNF665, SECISBP2L, B4GALT5, GDF11, CNKSR1, CHAF1B, AMOTL1, YDJC, ZSCAN21, STX2,
SASH1, SURF6, P2RX7, YBEY, EML1, CLCF1, YWHAQ, ZFAT, GPR12, RNF122, ORC4, KDELR2, ATXN7L2, SPTLC2, PPARD, LTO1, ADAMTS15, TBC1D14, CCDC47, BPIFB3, TRMT10C, CRYBG1, PSTPIP1, GABRA4, ZNF804A,
FN3K, SLC25A38, DDR2, RAP1GAP, LYPLAL1, ATP2A2, NUDT13, ARL14EP, ADARB1, HSD17B1, TGFB1, AASDH, PPP3R2, NSMF, MYLK4, METTL1, SRXN1, MRPS9, CIT, DIXDC1, ZNF296, SPOCK3, LOXL3, TBC1D25, FBXO36,
HMMR, CHEK2, FAM13C, FSCN1, ARL14EPL, MRGBP, PDCD1, BUD23, WDR41, ITGAE, SLC4A9, C9orf152, SACK1C, EFNA4, CCL25, VANGL1, GALR2, RTTN, SNAPC5, PHAX, IER3, STPG4, SLC10A2, MEGF9, HNF1A,
STOML3, SCUBE2, PXMP4, SYNJ2, BACH2, ARSJ, LCP2, MCU, CFTR, SLC28A1, KDM3B, OPN3, FES, ATP6AP2, HAGH, OR51B6, PEX2, SRPK3, ABCA1, RAB37, UCHL1, CBLN4, FAM185A, PARP2, CFAP251,
UXS1, PDP1, IFT43, LENG1, SLC6A13, SH3D19, MPHOSPH9, BICDL2, IYD, SLC35E2B, NECAB3, MPV17L2, OR6F1, UGT2A1, SORBS1, PTPN3, TNNT1, DCTN2, SLC6A16, NARF, DNAAF19, PLGRKT, CLDND2, CNKSR3, CLPX,
ZNF689, FBXL8, SOCS6, CIDEC, CHRNB2, TCTN2, ITGA7, CLMN, PYGL, EXTL3, RGS13, CFAP221, REEP2, PCCB, TFF1, IRAG1, CFAP20DC, KRT82, USP13, TMEM243, CLMB, C1orf174, OSBPL3, LNX1, AGFG1,
IQCK, NHLH2, PRSS27, ZBTB38, RRAD, GPR4, LHFPL2, BEND7, PRAP1, IFI35, MGAT5, ITGAL, NICN1, RGP1, TNFRSF11A, NME6, SLC22A2, ZYG11A, DDX41, KCNJ9, ZIC4, FRAS1, ARHGAP21, TDRD6, GJC1,
GPR107, FCRL5, CACNA1C, CARF, NADK2, CENPP, LY6D, RIIAD1, PPP2R5D, RANBP17, LRRTM1, DEPDC5, FOXC1, MGST3, SHROOM4, ARL3, APOLD1, PCGF5, MDH1, GPC2, GCDH, MS4A2, NT5DC3, UBE3D, SPNS3,
ZSCAN22, GBA2, RGS16, EML3, CDYL, RELL1, LRTM1, MRPL49, SCG5, LRTM2, NEUROG3, MRPL51, PPARGC1A, STAG3, HSF2BP, CORO2A, CCDC81, OR8D4, TSPEAR, KCNC2, IRF8, MIEF2, ACTL7A, ZCCHC7, RBBP9,
EPHA2, SPATS1, GTF2H4, TAF1, BCOR, MYO5A, PTPN4, MIF4GD, CCDC146, LIN28A, TMEM167B, SHISAL1, ZNF704, FASTKD2, BPIFB6, RCC2, CLIC6, C11orf52, AFAP1, KLHDC9, TMEM60, RBMS3, ADAMTS19, C5orf63, FUNDC2,
ACAD11, DUSP12, RNF220, LDHC, RGCC, AKR1E2, ZDHHC22, TIMM9, GTF2IRD1, SSPN, HEXA, GKAP1, KCTD5, FRYL, HHATL, CCM2, NSMCE2, EPS8L2, CBX4, CACNB2, ZCCHC4, LTB4R, IL1RAP, EHBP1, SLC66A1,
TEKTL1, ADAMTS17, OBSCN, FHDC1, TBK1, NHERF1, HTT, NOPCHAP1, TP63, ACTL9, GABRB2, TRAF4, ACSL3, ARHGEF2, PPP2CB, CTHRC1, NKG7, SLC24A2, TGM5, RNF112, ZNF394, KIF1A, STAT6, RASSF10, AOC3,
GGT7, ISG20, GARRE1, LYPD6, PYCR2, SEZ6L, UNC45B, FAM20C, RGS7BP, ZNF585A, GABRD, REN, TRIM17, GPR20, ATF7, GSS, TIPARP, ENTREP1, LENG9, SOX21, DDIAS, RTF2, ANGPTL2, NCK1, TTC19,
NDUFS3, BNIPL, TMEM86B, SNX29, ADARB2, NRIP3, AKAP13, CFAP96, CBLN2, ST6GALNAC1, RGR, FUT9, EVA1C, SDK2, BCL2L13, UNC5C, POLR2F, CNOT9, GALK2, ARL5C, CBX1, CD69, MEOX2, EHF, TRMT10B,
TMEM102, MRPL30, ASAP2, ATP11C, GNGT2, TACC3, TANC1, DLGAP4, CBR4, SFTPD, LHFPL6, PIGY, SHANK3, SLC8B1, VIRMA, BLTP3B, TMEM114, MYO1B, RABGEF1, SLC25A45, INSYN1, PKD2, PPP2R2D, PAQR8, GHDC,
CADM4, ACTRT2, GMNC, SLC12A8, RGS8, GJB4, TRIM54, MECP2, TMEM170A, PLIN1, PLXNB3, CSTA, KCNA4, USP48, AMN, CTPS1, CHST2, LAMB1, BTBD16, PUF60, ITGB6, RNF6, PRKD1, TLCD4, TP73,
ARF4, NDUFAF4, GPR153, RAB4A, ZMYND19, RRP9, FPR2, SAYSD1, PRDX4, ZNF467, FZR1, PUS7, DBNDD2, ELMO1, ALOX15, DCLK2, NTNG1, LY75, IFNB1, DDHD1, RGS7, PDZD8, BATF, OGG1, TIPRL,
GRID2IP, CDON, OR13C8, ZNF605, CDAN1, ZMAT4, CD44, RABEPK, C1orf159, NHLRC3, TMEM11, ERO1B, CLEC7A, GIP, NR0B1, TENT5D, RORA, DIPK1C, PTPRJ, IQCE, MARCHF3, ALX4, ERRFI1, MRPS28, PALM2AKAP2,
INA, SLITRK6, MB21D2, TAFA4, KCNK7, SEMA4F, ITGB2, CCDC136, ARID5A, TPPP2, EDIL3, NIPSNAP2, BRIX1, RAMP3, SYP, PLEKHG1, MRGPRD, CSDE1, STIL, GALNT9, KLRG1, ALDH3B1, COL15A1, RAB3C, NUDT7,
RASGEF1B, PPM1H, ZWILCH, DYDC1, TSKS, KIZ, CFAP119, HOXC11, ABRA, GNAL, TAGLN3, CHRNA9, PRKCD, GPR21, XAF1, MMP15, SOCS2, EPHA1, B4GALNT2, TMEM41A, OR11H6, SLC23A2, PLEKHA8, SLFN12L, MCCC2,
LYPD8, TRPM2, RNASEH2C, FEZ2, AP1S1, DYNC2I1, CLDN10, RLIG1, ALDH7A1, WNT3, ITGB1BP1, SERPINE1, FPGS, RIMS2, PLEKHA3, PHLPP1, MYO5C, SPRR3, OR51I1, INO80C, TRIP13, CCDC169-SOHLH2, LRIF1, HRH3, ST6GAL2,
NUDT1, SHISA9, CAMK1D, TCF7L2, LGSN, AP2S1, PAXX, ZBTB43, GLCE, OPN4, WDR91, BRAF, ARAP3, STYXL2, CNGA2, ORC2, RXYLT1, ATG4B, AKAP3, ERCC8, ARHGAP28, SMC2, SPATA33, APOA1, GLYAT,
ESPL1, BPGM, SPATA24, GPAT2, NEURL4, SLC9A1, KREMEN2, SEC14L4, NDUFS4, TRIM39, RIMS3, PMS1, CEP95, SCN2B, BNIP2, LEF1, SIX6, PARP1, DNAJC6, FAABTP, PTPN7, TAF7L, CYFIP2, CGA, THNSL2,
TMEM150A, FZD6, ZKSCAN3, BUB1B, ZNF592, CTNNBIP1, OR56A3, NEUROG1, CGAS, BTBD2, GLMN, DNAJC3, C9orf50, TEX47, TMEM232, CDC42BPA, CLEC4M, FRMD8, NRIP2, USF3, TIPE1, ENO3, IL17RB, GRK3, EID3,
SKIC3, SLC45A2, SULT1C2, PTPN23, TKTL1, NECAP2, TAFA3, PRRG4, EMSY, L1CAM, KBTBD4, CHRNA4, SHC3, COL6A6, SPACA4, DENND4B, OR10J5, SPATA3, LCN6, CLEC4A, TTLL7, ERC1, AKAP6, TAF2, LYPD6B,
AGPAT5, TRIT1, PEPD, SPOCK1, ZNF524, SPSB2, IGSF23, POLR1E, ZNF395, SNU13, MSL1, PLEKHD1, VASH2, GADL1, CHAF1A, UROS, DUS4L, ARSA, ADPGK, SERF2, C16orf96, POP4, TMEM163, ATXN7L3, TTF2,
MRM2, WIPI1, MYH13, TMEM139, TLR2, GLT1D1, JAG1, ASPG, ACKR3, TBP, STX5, TSPAN11, CORO2B, PSMB9, YTHDC2, TMEM80

Low expression (518):
SLC44A5, NRAS, TMEM178A, PRSS22, LRRK2, CFI, SMOC2, PSMD12, STOM, LAYN, ATP10B, SPEF2, FABP6, GMPPB, HTR5A, COMMD1, RNF41, CYP24A1, ADGRA3, CEP192, PSMB6, TMTC1, USB1, CNOT8, ACVR2A,
RNF144B, CCDC182, ATAD2, NEURL1, ALOX12B, CCDC171, RBP1, RABL3, ABHD5, PADI1, SP110, MYLIP, RPS6KA2, ELF3, KDM5C, SIM1, FANCD2OS, DPT, WSCD2, PLPPR1, PALMD, HSPB2, ZBTB7C, SH3RF3, PTBP3,
AKR1B1, GRXCR1, EPB41L1, SURF4, POU2AF3, SIPA1L1, SLC25A18, TOR3A, AOX1, ZMIZ1, FUNDC1, EPHX1, CCNA1, RFX3, PIEZO2, TRPC5, PRKAA2, C17orf67, ARMH1, MARCHF4, B3GALT1, RBIS, DPP3, SLC30A10, C1GALT1,
EML5, TMCO1, HPS4, CNOT4, MRPS18C, ATP13A3, IFNE, SYNE2, TREM1, TRDN, MRPL24, ZNF711, AGFG2, HOXA7, RAPGEF4, TSN, TEX22, C18orf54, ATL2, ERCC6L, TG, DDX6, ARHGAP20, GAB2, NAGK,
ALDH4A1, ZNF473, NEU2, GOLPH3L, CLDND1, GLOD5, NEK8, MND1, NID1, TTPA, GNS, PCDHGB7, NAPA, F13A1, COMMD2, BAIAP2L1, RGMA, PGM2, FBN1, LGI4, MIDEAS, SLC9A9, XRCC4, NYNRIN, CCDC178,
SLC35F6, PCDH17, TMEM45A, MORN3, PLCB3, IL12RB2, TMEM97, GUCY2D, LILRB3, IQSEC3, DGKD, SLC15A3, TFAP2B, NELFE, BTBD9, GSC, SLC67A2, HOXD13, SLAIN2, TMEM109, CDKL4, LMNB2, COX17, MBD2, CRYZ,
GATA4, SSBP3, PGC, PEX11B, FKBP11, SLC12A6, NUBP2, TADA2A, TBX10, ROBO4, RBBP8, SCRG1, IFIT1B, MGAT2, SERP1, EPGN, MRGPRX3, KLHL7, GALNT15, COX4I2, CRISPLD1, RETN, TMEM35A, TTR, GDF9,
CHPT1, FSCN3, ZNF446, SLC5A6, EBF1, GREB1L, GPR87, ISLR, ITGB5, DKKL1, CROCC, JMJD1C, RAB7A, HSPB6, TNIP3, DPH6, WFIKKN1, METTL3, CCDC80, CDKN2AIP, LAPTM4B, EDDM3B, RILPL2, TMEM91, CTBP2,
GPRIN1, FXYD1, C1QTNF9B, PPIL6, SLC46A1, SEC14L3, TMEM185B, EID2B, FANCG, OPHN1, ASB11, NDUFAF8, MYO7A, GCK, SALL3, PRADC1, POLR2E, DNASE2, TCHHL1, FIBCD1, ADAMTS12, TPRKB, GPC6, CCDC73, COL19A1,
DGKZ, STX1B, COA4, SCG3, TAAR2, B3GNT2, ADORA2B, SNX5, SBDS, SMYD3, ETFB, FASLG, CFLAR, TMEM135, SMAD3, NMUR2, COL4A6, SH3BP5, MOCOS, IL2RB, TMCO4, SYN3, CRTAM, HYLS1, KATNA1,
SEMA3E, SMAGP, LRIT1, ELFN1, SLC22A25, TRIR, RPP21, PRDM16, ATP6V0A4, WNT7A, GMIP, TMEM53, ATF5, MEI1, TAMM41, BMP2K, SPNS2, AQR, TLE3, ELP4, GOLGA7B, EMG1, SNTA1, POLR3G, TTLL3,
CATSPERD, GSE1, BOLA1, CHERP, ADRA2C, CARM1, WDR12, GAD2, GORASP1, PGRMC2, CTBS, DBX2, FOSL1, PDE11A, SDR42E1, FREM2, PYGM, INSM2, ST3GAL1, PABPN1L, HOXB1, LZTFL1, LEO1, TESK1, PCSK5,
HAO2, CENPN, CBLN3, PYGO1, A4GALT, AK7, ZFAND2B, UTRN, FRAT2, FGF6, AFDN, MPP4, NUAK1, RAI14, STXBP5L, SLC25A20, HGS, TSACC, HCN1, FAAP24, RASD2, SRGAP3, NAGPA, CNPY1, MRAP2,
SLC35D1, RGS14, GFRA2, HFM1, CHST15, MPPED2, ADGRF3, CYP4F2, DYDC2, GGA2, RNPS1, PDIA3, RGSL1, VSTM4, TNMD, THBS2, RNF4, WFIKKN2, CMIP, REX1BD, BAIAP2, H2BC7, MGMT, SPHK2, UBE2G2,
ACRV1, AMER3, CD19, CEP162, DPM2, TKTL2, CCL22, CKAP2L, DCTPP1, CCL2, HPX, ARHGAP33, TMEM216, DENND3, PDIA4, PDZK1, ADAMTS20, ANPEP, MRPL40, CAV2, BCL9L, CCSER1, UBL4A, VPS26B, PIGM,
TIGD3, LGALS3, TMEM121B, ASGR2, SLC39A6, LIMS1, PDK4, ZNF697, HOXD8, CADM1, PALM3, CRYM, MKRN1, ID2, SLC35D4, TSR3, TBL1X, MPZL2, TM2D2, GLG1, RBM47, GCA, SPMIP8, LIFR, PLSCR1,
MRGPRX4, MUSK, MAST2, HAS1, RHBDL3, TMEM74, DPYD, TBC1D24, SNX17, C16orf46, NTNG2, FAIM, G6PC1, STMND1, KIAA0825, RPS19, MARCHF1, SYT17, OR56A4, SLC60A2, PRELP, INHBC, PITPNM2, IGFBP6, PPARGC1B,
CENPH, TM4SF4, SLC4A11, PDAP1, STAC2, ACTL6B, OSR1, NETO1, LCMT2, RIC1, ZBTB10, PPIL1, SLC39A12, PRDM14, GPAM, CADPS2, INTS15, PARP9, PTPRR, CYGB, SERPINB7, NUP93, SMOC1, SLC7A14, RHBDF2,
OXA1L, MAJIN, ONECUT2, STON2, RPP25, HNRNPF, GLYCTK, DGKB, MAN1A1, NINJ2, CDH9, SMURF2, RFXANK, AP1G2, CHMP2A, MTFP1, DPAGT1, HKDC1, EIF1AX, RMND5B, CCDC89, MCEMP1, XYLB, CYP2C18, C1orf21,
NDST3, RSPO3, WASF3, VPS26C, RPS2, CD300E, TSC1, VANGL2, LSMEM1, PRKD2, ABL1, CEP57L1, HFE, ARHGEF12, GLTPD2, PCGF6, CNR1, UGGT2, C1orf115, RNF169, UHRF2, KIT, HPGDS, DLG2, CFAP206,
DNTTIP2, TLNRD1, NUBPL, GBP2, NUFIP2, MMP17, TRPC7, DIP2C, CCN4, EXOC5, FBXO47, PHYHIP, TAS2R40, SLC35D2, ZSWIM3, LAMP5, SFRP1, RNASE2
